# positive regulation of bipolar cell growth

Organism: Candidozyma auris
Source: Gene Ontology annotations
Aspect: biological process
Evidence codes: IEA electronic annotation

Any process that activates or increases the frequency, rate or extent of bipolar cell growth, polarized growth from both ends of a cell.

Genes annotated directly (1):
- B9J08_000417: acts upstream of or within, IEA

Identifier: GO:0051518
Synonyms: up regulation of bipolar cell growth; up-regulation of bipolar cell growth; upregulation of bipolar cell growth
Parent terms: is a positive regulation of unidimensional cell growth; is a regulation of bipolar cell growth
Regulates: positively regulates bipolar cell growth
